Organism: Homo sapiens
Source: miEAA, miRTarBase mature

microRNAs (40):
hsa-miR-670-5p, hsa-miR-7152-3p, hsa-miR-6747-3p, hsa-miR-617, hsa-miR-539-5p, hsa-miR-216b-3p, hsa-miR-4251, hsa-miR-3183, hsa-miR-7110-3p, hsa-miR-2682-3p, hsa-miR-6761-5p, hsa-miR-6752-3p, hsa-miR-4308, hsa-miR-499b-5p, hsa-miR-4723-3p, hsa-miR-7154-3p, hsa-miR-5008-3p, hsa-miR-8485, hsa-miR-4303, hsa-miR-6737-3p, hsa-miR-660-3p, hsa-miR-6781-3p, hsa-miR-4281, hsa-miR-4751, hsa-miR-603,
hsa-miR-133a-3p, hsa-miR-593-5p, hsa-miR-6859-3p, hsa-miR-6749-3p, hsa-miR-377-3p, hsa-miR-6791-5p, hsa-miR-891a-3p, hsa-miR-4292, hsa-miR-4279, hsa-miR-7113-3p, hsa-miR-7157-3p, hsa-miR-6769b-3p, hsa-miR-6845-3p, hsa-miR-5193, hsa-miR-4329

microRNA set: NFAM1
